Organism: Homo sapiens
Source: miEAA, miRTarBase mature

microRNAs (14):
hsa-miR-4433a-3p hsa-miR-7977 hsa-miR-3664-3p hsa-miR-6821-5p hsa-miR-6847-3p hsa-miR-6514-3p hsa-miR-6811-3p hsa-miR-4768-3p hsa-miR-214-5p hsa-miR-5690 hsa-miR-24-3p hsa-miR-4284 hsa-miR-512-5p hsa-miR-510-5p

microRNA set: KCNJ5
